long-chain fatty acid catabolic process
Pseudomonas aeruginosa PAO1, Gene Ontology annotations

The chemical reactions and pathways resulting in the breakdown of a long-chain fatty acid. A long-chain fatty acid has an aliphatic tail containing 13 to 22 carbons.

Identifier: GO:0042758
Synonyms: long-chain fatty acid breakdown; long-chain fatty acid catabolism; long-chain fatty acid degradation
Parent terms: is a long-chain fatty acid metabolic process; is a fatty acid catabolic process
Aspect: biological process
Evidence codes: IDA direct assay; IMP mutant phenotype

Genes annotated directly (2):
- fadD1 (long-chain-fatty-acid--CoA ligase): involved in, IDA PMID:21042406
- PA3286 (3-oxoacyl-ACP synthase): involved in, IMP PMID:22753057
